# water transport

Organism: Rattus norvegicus
Source: Gene Ontology annotations
Aspect: biological process
Evidence codes: IBA biological aspect of ancestor; IDA direct assay; IEA electronic annotation; IEP expression pattern; IMP mutant phenotype; ISO sequence orthology; ISS sequence or structural similarity; NAS non-traceable author statement; TAS traceable author statement

The directed movement of water (H2O) into, out of or within a cell, or between cells, by means of some agent such as a transporter or pore.

Genes annotated directly (18):
- Upk3a (uroplakin 3A): acts upstream of or within, ISO
- Mylk2 (myosin light chain kinase 2): involved in, IMP PMID:15347643
- Aqp1 (aquaporin 1): acts upstream of or within, ISO | involved in, IMP PMID:11804854; ISO
- Mip (major intrinsic protein of lens fiber): acts upstream of or within, ISO | involved in, IDA PMID:11932260; IBA; IEA; ISO
- Aqp3 (aquaporin 3 (Gill blood group)): acts upstream of or within, ISO | involved in, IDA PMID:7517548; IDA PMID:7526388; IBA; ISO
- Slc4a11 (solute carrier family 4 member 11): involved in, IEA
- Aqp9 (aquaporin 9): involved in, IDA PMID:11932260; IBA; ISO
- Aqp8 (aquaporin 8): acts upstream of or within, ISO | involved in, NAS PMID:11278499; IDA PMID:11932260; IDA PMID:12774023; IDA PMID:15749715; 7 more
- Aqp11 (aquaporin 11): acts upstream of or within, ISO | involved in, ISS; ISO
- Aqp12a (aquaporin 12A): involved in, IEA
- Aqp10 (aquaporin 10): involved in, IEA; IBA; ISO
- Cftr (CF transmembrane conductance regulator): involved in, IMP PMID:19657734; IBA
- Large1 (LARGE xylosyl- and glucuronyltransferase 1): acts upstream of or within, ISO
- Aqp2 (aquaporin 2): acts upstream of or within, ISO | involved in, IEP PMID:11518698; TAS PMID:12176047; IMP PMID:9321919; ISS; 2 more
- Aqp5 (aquaporin 5): acts upstream of or within, ISO | involved in, ISS; IBA; ISO
- Aqp4 (aquaporin 4): acts upstream of or within, ISO | involved in, IDA PMID:7528931; IBA; ISO
- Aqp7 (aquaporin 7): involved in, TAS PMID:11676488; IDA PMID:9252401; IBA; ISO
- Slc14a1 (solute carrier family 14 member 1 (Kidd blood group)): acts upstream of or within, ISO

Shown not to apply (2):
- Aqp11 : involved in, IDA PMID:16650285; ISO
- Pdpn (podoplanin): acts upstream of or within, ISO

Further genes annotated to more specific terms (9):
Aqp6 Avp Avpr2 Ctns Has2 Hyal2 Pkp1 Sctr Slc5a1

Identifier: GO:0006833
Parent terms: is a fluid transport
Child terms with annotated genes: renal water transport (12); transepithelial water transport (5)
